abnormal heart layer morphology
Mus musculus (genes given as human orthologs), Harmonizome dataset MPO Gene-Phenotype Associations

any structural anomaly of the laminar structure of the heart (Mammalian Phenotype Ontology, MP_0010545)

Link: http://www.informatics.jax.org/searches/Phat.cgi?id=MP:0010545
Set type: phenotype
Association: gene-phenotype associations from phenotyping studies of knockout mice
Measurement: association by various assays depending on phenotype

Genes (318):
TNNI3, COL3A1, SLC8A1, MYL2, HSPB8, PRDM6, ABL1, GBE1, TEK, AGTR2, MYOZ2, COL1A1, MGRN1, IDUA, BIN1, DMD, PDPN, TMSB4X, TEAD1, TDG, PLA2G4A, OVOL2, EGLN1, CREBBP, FADD,
MORF4L1, ENG, DES, EPO, MAP2K5, LATS2, PKD1, TGFB2, ITGAV, ABCA5, WASF2, LEP, MOSPD3, HDAC2, PTPRB, QKI, ZFPM2, PDGFRB, MYLK3, FGFR1, KIFAP3, BMP10, TK2, HMOX1, PPP1R13L,
DTNA, B9D1, EMD, CYBB, NRG1, SGCB, PTK2, MEST, CTNNA3, AKAP12, PMM2, MRTFA, MEGF8, MFSD8, KLF3, LDB3, CALR, CAV1, ARID1A, VAV2, NCOA6, CACNA1C, PKP2, PEPD, NACA,
SOD1, TERC, CACNA1H, FBLN1, SHH, TNNT2, FN1, RBPJ, KIF3A, MAP3K7, SMAD7, MRTFB, HIF1A, TRPM2, FENDRR, LEPR, SGCD, MAPK14, DNM1L, RBM20, PTPN11, JPH2, SCN5A, FKBP1A, NTF3,
MAP1S, NOTCH2, SIRT7, CXADR, SUFU, CDKN1B, PIK3CG, ATE1, TMOD1, HEY2, MYH10, CAV3, SCN8A, MAPK9, MEOX2, CFLAR, NF1, LARGE1, FGFR2, PIKFYVE, SALL4, SOD2, YWHAE, UBP1, VAV3,
XIRP2, XBP1, PPARA, GATA4, PIK3CA, NEK6, MYBPC3, CISD2, WNK1, PAK4, SRSF10, FLRT2, ACADM, ACKR3, CSRP2, SMYD1, MARVELD2, RYR2, NKX2-5, JMJD6, HHEX, MIR208A, MAPK8, MAP3K3, TCF21,
MED30, EPHB4, GRK2, SGCG, NOS2, ZFP36L1, TAB1, POLG, GJC1, RBL2, BTAF1, MB, NPRL3, HEXIM1, FOXO1, NIPBL, SPTB, RB1CC1, LMNA, FES, CLU, DLL4, ACTC1, PDLIM3, VCL,
BMPR2, TRIM54, ERBB4, MECOM, PLIN4, ACVRL1, FOXC2, NODAL, MYO18B, SHC1, ITPA, RPS6KA2, SLC6A6, MT-CO1, GYS1, NOTCH1, HIF3A, HOPX, KRAS, TGM2, NR2F2, MPZL3, GJA1, HAS2, PRKCA,
HTR2B, DNAH11, JUP, FAS, CSNK2A1, SPTAN1, MYL7, ATP2A2, RASIP1, SMAD6, MAPK11, ESR2, BAZ1B, TXNRD2, RCAN1, HAND2, LTBP4, HADHA, ANGPT1, CDH2, FXR1, PPARG, PTPRJ, PNPLA2, HBEGF,
ARID3A, KLF15, NFAT5, ACADVL, VPS54, TIE1, RXRA, UTF1, VEGFA, ABI1, XIRP1, BCL6, FGFRL1, CHD7, ALDH1A2, EP300, SLC2A4, RBP4, TREX1, JARID2, BCAR1, CASP8, LRP2, IGHMBP2, SGSH,
TSC2, EFNB2, KDM6A, TGFB1, AKT1, CSRP3, CALCRL, SOS1, WT1, THBD, FGF16, ERBB2, SPTBN1, GAA, SGPL1, AKAP13, NPPB, BAG3, PLEC, ADGRG6, ADM, SERPINC1, CYP11B1, TGFBR3, FOXP1,
MAPK7, HMGA1, HSPG2, MYCN, NGF, SPTA1, POR, CASQ2, FHOD3, ADAM17, SENP2, SH3PXD2B, MAPK1, ERBB3, MED24, OPA3, MYH6, MEF2C, TMEM100, HADHB, IER3, CPAP, HAND1, IGF2R, LAMA4,
PHIP, HSD17B7, FOXM1, PTCD2, UBE4B, NPR1, MEN1, PDCD10, ANKRD17, VCAM1, TTN, CHD2, FOXH1, GATA5, RAF1, ASL, TBX18, MED1
